# neuron function reduced

Organism: Caenorhabditis elegans
Source: WormBase phenotype annotations

Neurons show impaired ability in the detection, transmission, coordination or their response to information about an animal's internal and external environments.

Genes whose perturbation gives this phenotype (8):
- ceh-28 (Homeobox protein ceh-28): (allele) WB:WBVar00250265
- cha-1 (Choline O-acetyltransferase): (allele) WBPaper00032221
- egl-4 (cGMP-dependent protein kinase;cGMP-dependent protein kinase egl-4): (allele) WBPaper00031992
- K03A11.8 (ncRNA): (allele) WB:WBVar00250265
- tax-2 (Cyclic nucleotide-binding domain-containing protein): (allele) WBPaper00031992
- tax-4 (Cyclic nucleotide-gated channel): (allele) WBPaper00031992
- tph-1 (Biopterin-dependent aromatic amino acid hydroxylase family profile domain-containing protein): (allele) WBPaper00032221
- ZK1290.18 (ncRNA): (allele) WBPaper00032221

Identifier: WBPhenotype:0001042
Parent terms: is a cell phenotype; is a neuron physiology phenotype
